Organism: Homo sapiens
Source: DisGeNET, all sources
Class: Disease or Syndrome

Score 0.3 or more (1):
- VSX1 (visual system homeobox 1)

Score 0.1 to 0.3 (1):
- TGFBI (transforming growth factor beta induced)

Score below 0.1, mostly text-mined (6):
TGFB1, FAS, PLK3, FN1, GPT, KRT12

Disease: Granular Dystrophy, Corneal
UMLS: C0018179
